Organism: Canis lupus familiaris
Source: Gene Ontology annotations
Aspect: molecular function
Evidence codes: IBA biological aspect of ancestor; IEA electronic annotation

Genes annotated directly: enables, IBA; IEA (4):
ABCA1 ABCA7 ABCB1 ABCB4

GO term: phosphatidylcholine floppase activity
Catalysis of the movement of phosphatidylcholine from the cytosolic to the exoplasmic leaflet of a membrane, using energy from the hydrolysis of ATP.
Identifier: GO:0090554
Synonyms: phosphatidylcholine floppase activity (cytosolic to exoplasmic leaflet)
Parent terms: is a phosphatidylcholine intramembrane carrier activity; is a floppase activity
